Organism: Mus musculus
Source: Gene Ontology annotations
Aspect: biological process
Evidence codes: IEA electronic annotation; ISO sequence orthology

Genes annotated directly (1):
- Slc11a2 (solute carrier family 11 (proton-coupled divalent metal ion transporters), member 2): involved in, IEA; ISO

GO term: lead ion transport
The directed movement of lead (Pb) ions into, out of or within a cell, or between cells, by means of some agent such as a transporter or pore.
Identifier: GO:0015692
Parent terms: is a metal ion transport
